cell migration in diencephalon (GO:0061381)
Danio rerio, FishEnrichr library GO Biological Process GeneRIF

Set type: genes linked to the term through PubMed papers that mention both

Genes (13):
192346, ebf3a, fabp7a, fgf8a, id3, irx1a, klf7a, lrrk2, mab21l1, neurog1, pitx2, stmn4, tbx2b
